# calcium-induced calcium release activity

Organism: Rattus norvegicus
Source: Gene Ontology annotations
Aspect: molecular function
Evidence codes: IDA direct assay; IEA electronic annotation; ISO sequence orthology

Enables transmembrane transfer of calcium ions from an intracellular store to the cytosol on induction by increased calcium concentration.

Genes annotated directly (4):
- Ryr2 (ryanodine receptor 2): enables, IDA PMID:18799678; IEA; ISO
- Ryr1 (ryanodine receptor 1): enables, ISO
- Ryr3 (ryanodine receptor 3): enables, IDA PMID:18799678
- Bnip1 (BCL2 interacting protein 1): enables, IEA; ISO

Identifier: GO:0048763
Parent terms: is a intracellularly gated calcium channel activity
Child terms with annotated genes: ryanodine-sensitive calcium-release channel activity (3)
